# sodium ion import (GO:0097369)

Organism: Caenorhabditis elegans
Source: WormEnrichr library Coexpression Predicted GO Biological Process 2018
Set type: genes predicted for the term from their co-expression with genes already linked to it

Genes (151):
abt-4, AC3.5, ace-2, acox-1.4, acox-1.6, act-5, acy-3, adt-2, alp-1, apm-1, apy-1, asb-2, atgp-1, B0303.11, bar-1, bas-1, bcat-1, bli-3, blmp-1, bre-1, C05C8.7, C14H10.3, C18B2.5, C26B9.5, C38H2.2,
camt-1, catp-5, catp-7, ceh-18, cpna-1, cpz-2, csq-1, ctl-2, ctsa-2, ctsa-3.1, daf-12, deb-1, dhcr-24, dhp-1, dhs-28, dlk-1, dpy-31, eff-1, egl-15, egl-44, egl-8, eps-8, exc-5, exc-7, F35H10.10,
F54D1.6, F56F10.1, fbl-1, fozi-1, fshr-1, fut-8, gas-1, gba-1, gcp-2.1, gly-5, gon-1, got-1.2, gpa-17, gsnl-1, gta-1, gtl-1, haf-4, haf-9, haly-1, hyl-2, inx-16, itr-1, K02G10.5, kcc-1, kcc-2,
kgb-1, kin-2, kin-29, klf-1, lev-11, lfe-2, lin-18, mans-2, mbl-1, mca-2, mlc-1, mlk-1, mlt-7, mnr-1, mrp-1, mxl-3, ncr-1, nekl-3, nep-2, nhl-1, nhr-8, nhx-2, nhx-8, nkb-3, pah-1,
pat-12, pat-2, pcp-1, pcp-2, pcp-3, pcp-4, pde-6, pept-1, pept-3, pgp-3, ptr-1, R07E3.1, R09F10.1, rig-6, saeg-1, sdha-1, slc-36.2, sma-10, sma-5, smp-2, snf-3, soc-2, strt-10, T04B8.5, T16G12.1,
tax-6, tdo-2, tmem-135, trak-1, twk-8, unc-43, unc-52, unc-53, unc-82, unc-83, vab-19, vglu-2, vha-16, vha-20, vha-5, vha-6, Y16B4A.2, Y32F6A.4, Y32F6B.1, Y38F2AR.12, Y47G6A.5, Y7A5A.1, ZC190.4, ZC434.9, zipt-13,
zipt-2.1
